Organism: Homo sapiens
Source: Rat Genome Database Pathway Ontology annotations
Evidence codes: EXP inferred from experiment

Genes annotated directly: EXP from SMPDB (11):
- ADCY2 (adenylate cyclase 2)
- CREB1 (cAMP responsive element binding protein 1)
- ESR1 (estrogen receptor 1)
- GNAS (GNAS complex locus)
- GNB1 (G protein subunit beta 1)
- GNG12 (G protein subunit gamma 12)
- HTR4 (5-hydroxytryptamine receptor 4)
- HTR6 (5-hydroxytryptamine receptor 6)
- HTR7 (5-hydroxytryptamine receptor 7)
- PPP1CA (protein phosphatase 1 catalytic subunit alpha)
- PRKACB (protein kinase cAMP-activated catalytic subunit beta)

Pathway: serotonin signaling pathway via receptors engaging G alphas protein family
Serotonin signaling via receptor family 4, 6, and 7 engages G alphas protein family resulting in activation of adenylyl cyclases and increased concentration of cAMP. There are seven receptor subtypes in family 4 and only one in families 6 and 7.
Identifier: PW:0001091
Parent terms: is a serotonin signaling pathway
